# PMC9045651-Table2.XLS-genes Related To E2FTarget-AURKA AURKA

Organism: Homo sapiens
Source: Enrichr library Rummagene kinases
Set type: gene sets mined from supplementary tables of open-access papers
Resource: https://rummagene.com/

Genes (1007):
RARS1, TBX22, GINS4, PPP3CA, IFI27L1, COL13A1, ATP6V1G1, WDR89, FHIP2B, CDC20, CDKN2C, RNF149, ISM2, CHRNA4, UBE2S, TBL2, LGR6, MRPL44, NNMT, RRAS, GNB5, TMEM39B, AIF1L, GJC2, EIF2AK1,
MAL, ARMCX1, SLC48A1, EFHD1, POLE4, RAD21, RGS6, C1QTNF1, TGFB1I1, TMEM41B, ANAPC5, HNRNPCL2, IL17B, MRAP2, SERP1, CLCNKB, C1QL1, ING3, NUP107, ARSI, CAVIN3, TK1, LY6G6D, KCNJ8, ZSCAN18,
PTTG1, SLITRK2, P2RX2, HNRNPCL1, GCK, RTL8B, REPIN1, ZDHHC1, VPS37C, LIG1, NACAD, RBFOX3, PYCR1, CCT2, MROH8, AKIP1, PNMA6E, SMIM3, SV2A, EGFL6, KCTD2, UBE2E1, GABARAPL1, EMILIN1, KIF18B,
LRCOL1, C1QTNF4, TPM2, CIB2, RPP40, SPEG, HMGA1, TCEAL5, PRX, MYBL2, RIPK2, KCNE4, DENND2A, PIPOX, FLNA, DUSP15, MBOAT2, FGFRL1, SMTN, RTL8A, HLCS, NPTX1, HMGXB3, SMC4, IGSF1,
ATP5F1B, AADACL4, ZNF575, NUP153, SNRPB, DEK, DPH2, SLBP, DGLUCY, S100A4, CDKN3, SYNCRIP, GSTM4, GRSF1, NOG, LMOD1, EPHA10, EZH2, SLC35E4, RASL12, CDK4, SYDE1, SOSTDC1, ALDH2, RUSC1,
ASF1B, KLHL25, AK2, ITM2C, NAA38, FOXD2, ZNF836, HSP90AB1, H1-0, BIRC5, VIT, MCAM, CRIP3, ACP7, SORCS3, SRSF2, MTCH2, MSH2, PMP2, MCM5, LDHB, MCM3, HSPA8, LMO4, SGCA,
CD99L2, NAP1L1, UNG, ASF1A, RILPL1, SHMT1, RAB12, RARRES2, RERGL, NOA1, QRFPR, PSMD6, QSOX1, ANXA6, EHBP1L1, PIP5K1C, LRRC17, OLFML3, JPT1, BEND5, XRCC6, UBE2N, STX19, DAP3, EDN3,
HOGA1, FAM163A, PUS3, COL6A2, RAD1, CNOT11, HUS1, QPRT, PRDX4, KLHL21, GNAZ, ISCU, YEATS4, TAX1BP3, COX7A1, TRA2B, ARHGAP1, MARS1, KIF2C, PIANP, MTX2, RBM45, OR5K1, ACAA2, EFS,
PARD6G, OSR1, POLR2F, SAMD5, SLC22A2, KDELR2, PNCK, MTFR1L, TIPIN, TAGLN, MAPK3, ZNF853, SLC6A13, GLIS1, MRPS35, CUEDC1, MAGED1, LGI3, ASIP, UBE2T, GNL2, SELENOM, CES1P1, PBXIP1, SPC25,
ORC6, PNMA8B, CD59, KANK4, CTPS1, CTF1, ASB2, OSR2, MGAT4B, SNX21, CABP1, RAD51AP1, APBB1, GCOM1, SLC5A8, KCNF1, GSG1L, VIPR2, SLC46A1, POLE, PIGF, KRT222, MRPS14, THAP11, PIGW,
LGALS3, RFC3, PPP1R8, GFRA3, S100A3, CHRDL2, FSTL3, NKD2, SLC25A17, FATE1, PPM1F, HMGB3, GNAL, CCDC69, COPG1, LRTOMT, SBDS, ARRB1, LBR, ACTA2, PYGB, MGARP, RNASEH2A, CLIP2, PNMA8A,
CES1, USP1, GPC1, DTX3, UCK2, MPHOSPH10, BARD1, UGT3A1, EHD2, GPR37L1, CCT8, P3H3, TNFSF12-TNFSF13, HAMP, SYNDIG1, TSG101, PHYHIP, FAM86B2, ADRA2B, F7, HELLS, THRA, CA11, FPGT-TNNI3K, PRSS57,
POLD1, TCEAL7, RND2, ALDH18A1, DCLRE1B, EFEMP2, ANKDD1B, CMTM5, CD248, NCS1, ARHGEF4, DDX19B, PKD1, PHYHIPL, TGFB3, RFC2, TPD52, DNMT1, UNC13B, RBPMS, TUBB, GINS1, AURKB, DCAF11, FEZ1,
HAT1, RCOR2, TMEM37, SERP2, BUB1B, ANKRD53, TMEM240, PDK2, SURF4, TUBG1, SELENBP1, FAM117B, TIMELESS, DKK3, RAN, SAMD11, PCCB, RPRM, DONSON, SLC35A2, SPC24, IL17RE, ICA1, ATAD2, NECAB1,
FOLH1B, RANBP1, FANCF, CEND1, TEAD3, CYB5R2, YWHAE, WFIKKN2, NME1, YRDC, UAP1, ADRA1D, WDR90, CCBE1, PTH1R, PEX14, DYSF, MTHFD2, MELK, FFAR3, CBX5, APMAP, TFRC, CPT2, COPZ2,
FAM229B, CTSG, DCAF6, F10, SOAT2, POLD2, HMGB2, TTLL12, HNRNPL, ALG6, ANKRD35, TUBG2, ALG8, RSPO2, MMP17, CDK1, TPSG1, ABCG4, DACT3, OPTC, TOMT, HTRA1, GAL3ST3, TANGO2, UBR7,
DOK4, RTL5, VWA1, ENOPH1, CLDN5, NONO, TMEM108, HOXC6, NUDT7, RASA4, DOLPP1, FEZ2, SLC27A2, VCP, IPO7, LGALS1, COL23A1, RAD50, PDLIM4, PLAAT5, TIMP1, NUDT21, SMC6, CKS1B, HACD1,
KRT9, ARL4A, MTSS2, CCDC9B, MRPL3, MYH11, NOP56, HSP90AB3P, NAALADL1, ACOT9, EEF2KMT, THSD1, CDC25A, L1CAM, CAMKK2, INMT, NBL1, REEP1, SLC22A17, FAM86B1, BPI, JAM3, CYTL1, IGFBP4, FAM178B,
RPA2, HBA1, ARHGEF25, DUT, TUBB6, SLC10A3, PTTG3P, ANP32E, NAGS, AIFM2, VPS26B, CLCNKA, STAG1, LACTB, TNS2, POMC, FST, MARVELD1, PTTG2, CHEK2, KRT14, MCM6, DAPK3, CMA1, GRID1,
ADAMTSL5, ABCC4, CDC25B, MEN1, CENPE, KCTD11, CSPG4, PDE2A, FASTKD4, GNL3, VDAC1, CLU, DLGAP5, PINLYP, CRYGD, SYVN1, SMC1A, PLPP7, WNT5B, PNMA1, OSTC, SCOC, PHLDA3, OR5K2, NIPSNAP1,
EN2, FABP3, PDCD2, TSPYL2, ENO2, CA9, MACO1, RFC1, CALM1, AQP5, MTARC1, PACC1, HPD, WEE1, ITPKA, TUBA1A, FAM124A, DMPK, PRRT4, FXYD6, TRAF7, DCTPP1, PNN, EARS2, RBBP7,
NRTN, TWIST2, ZW10, JPH2, PPM1D, SUV39H1, RASA4B, AKNAD1, SLC25A33, RASL11B, CISD2, ESPNL, PGF, ALX3, TENT5B, SAMD14, HSPB8, AHDC1, FAM50B, NYAP1, PDLIM7, NUP205, DLG4, PAICS, PLEKHO1,
CCNE1, DSTN, CCN5, PCSK2, B4GALNT1, RTL8C, TGM7, RIPOR1, DPT, FHL3, POLA2, NUDT9, DES, FAM107A, HSPA9, FCRLB, DIAPH3, DBNDD2, PJVK, TCP1, SMARCA4, MAZ, PLK1, UBE2QL1, KCNIP3,
YARS1, CYP11A1, MCM7, TBC1D10A, CDH19, NSF, MAMSTR, RHOBTB2, NHLRC1, CDCA3, PSIP1, NRBP1, TSPAN4, EIF1B, ID4, FBXO31, CDKN1C, DSCC1, IFI27, STT3A, VSIG2, CACNA1H, CSRP1, FLYWCH1, GSTM3,
CYP27A1, TFG, SEMA3B, PPIC, KIF4A, TAMALIN, DCK, ILF3, H2AX, EXOSC8, NDN, ELANE, MGLL, MPZ, GGPS1, RBPMS2, CYS1, PRDM8, E2F8, ILF2, ACP1, GPR42, ECRG4, SLC12A8, PHF19,
CCDC8, PDLIM2, RXYLT1, STMN1, ADAMTS15, NRM, HSPB1, IGFBP6, HMCN2, PPP1R3G, CCK, PRRX2, S100A6, DNAJB5, STMP1, S100B, HOXA7, H2AZ1, LGI4, PRMT2, PPP1R12C, TRNP1, PLIN4, DNAJC15, FXYD6P3,
PI4K2A, MSRA, TACC3, PRPS1, LIG3, BPHL, SCARA3, SH3RF2, CKS2, PGD, SRSF1, ERP44, MACIR, GSTM5, OLA1, BRCA2, FAIM2, EPHB6, PI16, MYZAP, GPX3, GYPC, ESRP2, CCL21, NRDC,
TXNDC2, CTCF, RNF41, SRSF9, TMSB15A, ZNF219, HIPK4, CPNE6, ZNF3, BHLHA9, CNOT9, ZBTB7B, TPPP2, ATPAF1, HAPLN2, RHOXF1, MMS22L, MPO, NDRG2, WFS1, ACTR3B, UTP18, GALR1, NXNL2, BCHE,
CHEK1, BMERB1, KCNA5, LYNX1-SLURP2, PLK4, RBP1, RGN, GSPT1, MED15, PLA2G2C, MLX, CHST12, TNMD, FBXL22, KIF4B, DDX39A, BRMS1L, TMED4, CNTFR, HPS1, SMIM10L1, TMEM69, MAP6, ZNF267, YBX2,
TCN2, SSRP1, SLC6A2, RABIF, EIF2S1, PNMA6F, P4HA2, TULP1, SLC38A5, ACTB, PJA1, DPAGT1, TSC22D3, STRADB, ORC5, PA2G4, RDH5, LUC7L3, EPHB1, LAPTM4A, TCEAL1, LIMS2, TCF19, RNF112, EED,
MCM4, SDHAF3, CSE1L, NOSTRIN, ADRB3, RRM2, NISCH, HDAC5, STEAP1, PSAT1, HMMR, MAG, SMOC1, TWNK, HDLBP, GSTM1, PGRMC1, CIT, HABP4, BRINP2, ESPL1, PGM5, TP53, SORBS3, ZNF841,
TMEM158, TRIM45, KPNA2, VAMP5, NCAPD2, PSMC3IP, MKI67, XPO1, VMA22, NALF2, LAMB2, STAC2, TMPO, CNN1, RACGAP1, SNX7, DEPDC1, MAP1LC3B, PFKP, SPAG5, LMNB1, NHSL3, MLC1, KIF22, DNASE1L1,
CIAO2A, EPCAM, KCNMB1, MSMB, TPM1, VASP, SIX2, ITGA7, RAI2, KRT32, MYL9, SLC4A3, NAA20, IL36R, LRRC59, TNFSF12, SLC2A4, PROK1, FAM162B, GRAMD1A, RAB34, PITPNM3, POLR3GL, TMEM268, WTIP,
CCP110, LARP6, CBX8, CENPM, FOXA1, FBLN1, POPDC2, NDP, ADD1, TSPAN13, ABHD10, STEAP1B, DMWD, TMEM8B, FAM228A, METTL9, WFDC1, POP7, TEF, POLR3E, MXD3, CDKN2A, HMGCLL1, LYAR, ZDHHC9,
DKKL1, SLC27A3, GNG8, PXDC1, PMS2, ITGB1BP2, REEP2, CDKN1A, SPRYD3, ARHGEF10L, BRCA1, COLEC10, MAPK7, STX1B, TBC1D1, USP11, C1QL2, PGPEP1L, H2BC5, TACR2, TBX2, HNRNPC, PCNA, IFI27L2, RPL39L,
SYNM, MYL6, POLR2M, RAD51C, OPN1SW, UGT3A2, PNMA8C, TNNI3K, PPP1R1A, COX4I2, WNT4, UCN2, TBC1D30, PDS5B, STRIP2, ACTG2, ARHGEF26, CDKN1B, BMPER, AFAP1L2, NBN, SMC3, NKX3-1, APOM, NOLC1,
SND1, MLH1, TMEM221, TMTC4, PRRT1, MAD2L1, PLAC9, TRIM27, ISYNA1, NTRK1, PTGDS, TRIP13, TRIM36, SNCG, SH3BGRL, ZNF185, ASTN1, GRIK5, NT5DC2, PENK, PPP1R14A, CAPZA3, TMEM109, OXSM, EMP3,
ADRA2C, GABRQ, MICU2, NASP, LYNX1, SPTBN2, CAVIN1, SLC25A12, GINS3, RPA1, KCNH2, MRGPRF, LRRTM1, HBA2, MICOS10-NBL1, ADH5, TP53INP2, UBE2NL, BEGAIN, NFATC4, MCM2, FGFR4, JPT2, SEL1L2, HNRNPD,
HHIPL1, MRE11, TOP2A, CCDC81, CLEC3B, SLC1A6, PLA2G5, GALNT9, LEO1, MAP1LC3B2, GNG7, CNRIP1, SSTR4, KLF17, PAN2, ORC2, SCRG1, CYB5R3, MMACHC, TCF7L1, NLGN2, RNASE4, POLD3, WDR5B, CFD,
PCP4, PHF5A, SBK1, TMIE, CTIF, KCTD17, RPA3, NXN, CANT1, CCDC102A, GABARAPL3, CDCA8, NES, CCNB2, FOLH1, PRIM2, XPNPEP2, FXYD1, RASGEF1C, DNAAF2, GATA5, KCNQ4, HNRNPCL4, DLX1, SGCE,
B4GALT3, GNA11, P2RX1, PRKDC, RGS9, ST6GALNAC6, PRKAG1

Study: PMC9045651
